Organism: Homo sapiens
Source: LncTarD

Positively regulated targets (1):
- Caspase10: Crohn's disease, ceRNA(miR-212), cell invasion(+);cell migration(+);apoptosis process(+); PMID 32089625

Regulator (lncRNA or gene): lncRNACNN3-206
